PMC2778342__F2
Homo sapiens, Harmonizome dataset PFOCR Pathway Figure Associations 2024

Roles of the selected genes in the DSBR pathway (Pathway Figure Optical Character Recognition, )

Study: PMC2778342
Link: https://pfocr.wikipathways.org/figures/PMC2778342__F2.html
Set type: pathway
Association: protein-pathway associations extracted from figures in published literature
Measurement: association by literature curation

Genes (19):
- RAD21 (RAD21 cohesin complex component)
- CHEK2 (checkpoint kinase 2)
- XRCC2 (X-ray repair cross complementing 2)
- XRCC3 (X-ray repair cross complementing 3)
- RAD52 (RAD52 DNA repair protein)
- TP53 (tumor protein p53)
- RAD54L (RAD54 like)
- XRCC5 (X-ray repair cross complementing 5)
- H2AX (H2A.X variant histone)
- RAD51 (RAD51 recombinase)
- BRCA2 (BRCA2 DNA repair associated)
- ZNF350 (zinc finger protein 350)
- XRCC6 (X-ray repair cross complementing 6)
- LIG4 (DNA ligase 4)
- BRIP1 (BRCA1 interacting DNA helicase 1)
- BRCA1 (BRCA1 DNA repair associated)
- ATM (ATM serine/threonine kinase)
- XRCC4 (X-ray repair cross complementing 4)
- RAD50 (RAD50 double strand break repair protein)
